GO term: germ cell proliferation
Species: Mus musculus
Database: Gene Ontology annotations
Description: The multiplication or reproduction of germ cells, reproductive cells in multicellular organisms, resulting in the expansion of a cell population.
Identifier: GO:0036093
Parent terms: is a cell population proliferation; part of gamete generation
Child terms with annotated genes: male germ cell proliferation (3)
Aspect: biological process
Evidence codes: IMP mutant phenotype

Genes annotated directly (1):
- Larp7 (La ribonucleoprotein 7, transcriptional regulator): acts upstream of or within, IMP (occurs in reproductive system) PMID:23154982

Further genes annotated to more specific terms (3):
- Dmrt1 (doublesex and mab-3 related transcription factor 1)
- Eif2s2 (eukaryotic translation initiation factor 2 subunit 2 beta)
- Spink2 (serine peptidase inhibitor, Kazal type 2)
